# resistance to chemicals: decreased (tubercidin)

Organism: Candida albicans SC5314
Source: Candida Genome Database phenotype annotations

Genes whose perturbation gives this phenotype (24):
- CAALFM_C104120CA (U2 snRNP complex subunit): null, heterozygous diploid, competitive growth PMID:17604452
- CAALFM_C111000CA (uncharacterized protein): null, heterozygous diploid, competitive growth PMID:17604452
- CAALFM_C504530WA (mitochondrial 37S ribosomal protein mS42): null, heterozygous diploid, competitive growth PMID:17604452
- CAALFM_C701430CA (uncharacterized protein): null, heterozygous diploid, competitive growth PMID:17604452
- CAALFM_CR09190CA (uncharacterized protein): null, heterozygous diploid, competitive growth PMID:17604452
- DRS1 (putative ATP-dependent RNA helicase): null, heterozygous diploid, competitive growth PMID:17604452
- ERB1 (Erb1p): null, heterozygous diploid, competitive growth PMID:17604452
- FRS1 (phenylalanine--tRNA ligase subunit beta): null, heterozygous diploid, competitive growth PMID:17604452
- GAR1 (H/ACA snoRNP pseudouridylase subunit): null, heterozygous diploid, competitive growth PMID:17604452
- IPI3: null, heterozygous diploid, competitive growth PMID:17604452
- MAK21 (RNA-binding ribosome biosynthesis protein): null, heterozygous diploid, competitive growth PMID:17604452
- MGM101 (Mgm101p): null, heterozygous diploid, competitive growth PMID:17604452
- MRT4 (Mrt4p): null, heterozygous diploid, competitive growth PMID:17604452
- NOC2 (mRNA-binding ribosome synthesis protein): null, heterozygous diploid, competitive growth PMID:17604452
- NOG1 (putative GTPase): null, heterozygous diploid, competitive growth PMID:17604452
- NOP4 (mRNA-binding ribosome biosynthesis protein): null, heterozygous diploid, competitive growth PMID:17604452
- PES1 (mRNA-binding ribosome synthesis protein): null, heterozygous diploid, competitive growth PMID:17604452
- RIX1: null, heterozygous diploid, competitive growth PMID:17604452
- RLP24 (ATPase-activating ribosome biosynthesis protein): null, heterozygous diploid, competitive growth PMID:17604452
- RPF2 (rRNA-binding ribosome biosynthesis protein): null, heterozygous diploid, competitive growth PMID:17604452
- RPL17B (60S ribosomal protein uL22): null, heterozygous diploid, competitive growth PMID:17604452
- RRP6 (exosome nuclease subunit): null, heterozygous diploid, competitive growth PMID:17604452
- RRS1 (Rrs1p): null, heterozygous diploid, competitive growth PMID:17604452
- TPO3 (spermine transporter): null, heterozygous diploid, competitive growth PMID:17604452

Parent terms: is a resistance to chemicals: decreased
